Organism: Homo sapiens
Source: Enrichr library ENCODE and ChEA Consensus TFs from ChIP-X
Set type: target genes near binding peaks of a transcription factor in ChIP experiments

Genes (106):
ACBD6, ACP1, ALG12, ANKRD28, ANKS1A, AP1G1, AP3B1, ATMIN, ATXN1, CIRSR, CRB3, CRELD2, CTNNA1, CUEDC1, CYB5A, DEAF1, DHCR7, DLL4, EPHA1, ERG28, ETV7, EXD2, F11R, FBXL15, FBXO24,
FHIT, FHOD1, FLNA, GGA1, GOLPH3, GRK1, GSK3A, H4C3, IFIH1, JMY, JUP, KDF1, KIFC2, LEMD3, LINC00273, LLGL2, LMNTD2, LNX2, LOC100288846, LOC100507501, LOC283335, LPIN3, LRBA, LRCH4, LRRC8B,
LSR, MAP7, MARVELD2, MARVELD3, MGST3, MIA2, MIR3648-1, MIR3687-1, MIR4530, MIR4664, MPZL3, MREG, MRS2, MTIF3, NFATC4, NIPAL3, OSGIN2, PATJ, PCYOX1L, PCYT2, PICK1, POLR1D, PPM1B, RAB19, RALGAPA2,
RASSF7, SACK1H, SAV1, SCRN3, SF3B6, SH2D3A, SH3YL1, SLC25A51, SLC33A2, SLC7A7, SP100, SPINT1, STPG1, STX3, TACC3, TAF11, TAF3, TASP1, TJP2, TMC4, TMEM129, TMEM141, TMEM80, TTLL5, ULK3,
WWC1, WWP2, ZFP62, ZNF571, ZNF70, ZNRF1

Set: ZEB1_ENCODE
